Gene set: Schizophrenia
Species: Homo sapiens
Database: Harmonizome dataset DISEASES Curated Gene-Disease Association Evidence Scores 2025
Description: A major psychotic disorder characterized by abnormalities in the perception or expression of reality. It affects the cognitive and psychomotor functions. Common clinical signs and symptoms include delusions, hallucinations, disorganized thinking, and retreat from reality.. A severe emotional disorder of psychotic depth characteristically marked by a retreat from reality with delusion formation, HALLUCINATIONS, emotional disharmony, and regressive behavior. (Experimental Factor Ontology, EFO_0000692)
Set type: disease
Association: gene-disease associations by integrating evidence from manual literature curation
Measurement: association by literature curation

Genes (16):
YWHAE, ZDHHC8, C4A, AKT1, OLIG2, NOS1AP, RTN4R, NRXN1, ABCA13, SYN2, DGCR2, DGCR8, DRD2, COMT, ABCB7, TOP3B
